# Pax9 (paired box 9)

Organism: Mus musculus
Source: TFLink, small- and large-scale evidence

Targets (1):
- Bmp4 (bone morphogenetic protein 4)
